Gene list: LINC00637
Species: Homo sapiens
Database: Enrichr library lncHUB lncRNA Co-Expression
Set type: genes whose expression correlates most with the named gene across public RNA-seq samples
Resource: https://amp.pharm.mssm.edu/lnchub/

Genes (100):
- TEX54 (testis expressed 54)
- TRPM4 (transient receptor potential cation channel subfamily M member 4)
- OR2B3 (olfactory receptor family 2 subfamily B member 3)
- LHX4 (LIM homeobox 4)
- OVOL2 (ovo like zinc finger 2)
- DNAJC14 (DnaJ heat shock protein family (Hsp40) member C14)
- HOMER2 (homer scaffold protein 2)
- GOLGA6B (golgin A6 family member B)
- OR9Q1 (olfactory receptor family 9 subfamily Q member 1)
- GRHL2 (grainyhead like transcription factor 2)
- TMEM225 (transmembrane protein 225)
- SPDEF (SAM pointed domain containing ETS transcription factor)
- ZNF839 (zinc finger protein 839)
- CAMSAP3 (calmodulin regulated spectrin associated protein family member 3)
- ARFIP2 (ARF interacting protein 2)
- NSUN7 (NOP2/Sun RNA methyltransferase family member 7)
- FAM221B (family with sequence similarity 221 member B)
- KLHL14 (kelch like family member 14)
- CREB3L4 (cAMP responsive element binding protein 3 like 4)
- PPP1R13B (protein phosphatase 1 regulatory subunit 13B)
- CLDN3 (claudin 3)
- TMC4 (transmembrane channel like 4)
- PDE9A (phosphodiesterase 9A)
- TSTD1 (thiosulfate sulfurtransferase like domain containing 1)
- GOLGA6D (golgin A6 family member D)
- FAAH (fatty acid amide hydrolase)
- KCNK15 (potassium two pore domain channel subfamily K member 15)
- TRPV6 (transient receptor potential cation channel subfamily V member 6)
- HID1 (HID1 domain containing)
- TMEM179B (transmembrane protein 179B)
- BCL9 (BCL9 transcription coactivator)
- DEPDC4 (DEP domain containing 4)
- YY1 (YY1 transcription factor)
- CCDC28A-AS1 (CCDC28A antisense RNA 1)
- OR5W2 (olfactory receptor family 5 subfamily W member 2)
- LEKR1 (leucine, glutamate and lysine rich 1)
- RAB3D (RAB3D, member RAS oncogene family)
- LPAR3 (lysophosphatidic acid receptor 3)
- NXNL2 (nucleoredoxin like 2)
- CLBA1 (clathrin binding box of aftiphilin containing 1)
- C10orf95 (chromosome 10 open reading frame 95)
- STEAP2 (STEAP2 metalloreductase)
- GOLGA6C (golgin A6 family member C)
- ZBTB42 (zinc finger and BTB domain containing 42)
- ZNF837 (zinc finger protein 837)
- AGBL5 (AGBL carboxypeptidase 5)
- ZNF350 (zinc finger protein 350)
- C8orf82 (chromosome 8 open reading frame 82)
- LENG9 (leukocyte receptor cluster member 9)
- RNF41 (ring finger protein 41)
- ILDR1 (immunoglobulin like domain containing receptor 1)
- CYLC2 (cylicin 2)
- NECAB3 (N-terminal EF-hand calcium binding protein 3)
- TAAR5 (trace amine associated receptor 5)
- SIX5 (SIX homeobox 5)
- SAMD10 (sterile alpha motif domain containing 10)
- DAOA (D-amino acid oxidase activator)
- IRF2BPL (interferon regulatory factor 2 binding protein like)
- PROP1 (PROP paired-like homeobox 1)
- ZNF503 (zinc finger protein 503)
- SIX4 (SIX homeobox 4)
- LCLAT1 (lysocardiolipin acyltransferase 1)
- BRF1 (BRF1 general transcription factor IIIB subunit)
- NFILZ (NFIL3 like basic leucine zipper)
- SPATA3 (spermatogenesis associated 3)
- MUC16 (mucin 16, cell surface associated)
- WBP1 (WW domain binding protein 1)
- GLI1 (GLI family zinc finger 1)
- MTA1 (metastasis associated 1)
- BCDIN3D (BCDIN3 domain containing RNA methyltransferase)
- SLC35G4 (solute carrier family 35 member G4)
- RERE (arginine-glutamic acid dipeptide repeats)
- SLC35G3 (solute carrier family 35 member G3)
- PIWIL3 (piwi like RNA-mediated gene silencing 3)
- SYNE4 (spectrin repeat containing nuclear envelope family member 4)
- CCDC24 (coiled-coil domain containing 24)
- NEK5 (NIMA related kinase 5)
- TEX22 (testis expressed 22)
- FBXL8 (F-box and leucine rich repeat protein 8)
- DEFB118 (defensin beta 118)
- KLHDC9 (kelch domain containing 9)
- GOLGA8F (golgin A8 family member F)
- PYGM (glycogen phosphorylase, muscle associated)
- MORN1 (MORN repeat containing 1)
- AP1M2 (adaptor related protein complex 1 subunit mu 2)
- NHSL3 (NHS like 3)
- ZNF467 (zinc finger protein 467)
- BCAM (basal cell adhesion molecule (Lutheran blood group))
- SLC35G5 (solute carrier family 35 member G5)
- NR2F6 (nuclear receptor subfamily 2 group F member 6)
- R3HDM2 (R3H domain containing 2)
- INO80B-WBP1 (INO80B-WBP1 readthrough (NMD candidate))
- LENEP (lens epithelial protein)
- GLB1L2 (galactosidase beta 1 like 2)
- WDR93 (WD repeat domain 93)
- WT1 (WT1 transcription factor)
- OR6C76 (olfactory receptor family 6 subfamily C member 76)
- OR4K2 (olfactory receptor family 4 subfamily K member 2)
- PNPLA7 (patatin like domain 7, lysophospholipase)
- PHF12 (PHD finger protein 12)
